SNORD3B-1 (Homo sapiens): relations recorded in curated interaction databases

SNORD3B-1 interacts with SIRT7 (BioGRID) [PMID 26867678]; TRIM25 (BioGRID) [PMID 29117863].